Organism: Xenopus laevis
Source: Gene Ontology annotations
Aspect: biological process
Evidence codes: IEA electronic annotation

Genes annotated directly: acts upstream of or within, IEA (4):
cmah.L, cmas.L, nans.L, nans.S

Further genes annotated to more specific terms (4):
- npl.L
- npl.S
- amdhd2.L (amidohydrolase domain containing 2 L homeolog)
- renbp.L (renin binding protein L homeolog)

GO term: N-acetylneuraminate metabolic process
The chemical reactions and pathways involving N-acetylneuraminate, the anion of 5-(acetylamino)-3,5-dideoxy-D-glycero-D-galacto-non-3-ulosonic acid.
Identifier: GO:0006054
Synonyms: N-acetylneuraminate metabolism
Parent terms: is a amino sugar metabolic process; is a carboxylic acid metabolic process
Child terms with annotated genes: N-acetylneuraminate catabolic process (4)
